pseudogout
Homo sapiens, Harmonizome dataset DISEASES Text-mining Gene-Disease Association Evidence Scores

An arthritis that has_material_basis_in the accumulation of salt crystals located_in joint. (Human Disease Ontology, DOID_1156)

Set type: disease
Association: gene-disease associations from automated text-mining of biomedical literature
Measurement: association by text-mining

Genes (86):
ANKH BCKDHA PPA1 ENPP1 ALPL ALPG ALPP SLC12A3 PTH COL2A1 IL1RN ACAN HFE NLRP3 BBX ST7 SPTA1 ENPP3 P2RY11 PPAN-P2RY11 CLCNKB PAX1 HGD MGAM TOLLIP
COL9A1 TRIM47 COL9A2 SPTAN1 MMP3 MATN1 CXCL8 COL11A2P1 COL11A2 ACVR1 BSND CASR COL11A1 SLC25A20 SLC2A9 SERPINA2 PCLAF SLC12A1 P2RY2 RUNX2 HDAC4 SP7 MSX2 SERPINA5 MGP
KCNJ1 MSX1 KNTC1 TF TIMP1 ENPP2 IL1R1 TGFB1 B2M LCK IHH IBSP FBN2 GUSB CARD17P LAX1 OR10T2 AMBP PLA2G1B CRP H4C12 H4C8 H4C11 H4C9 H4C2
H4C15 H4C4 H4C5 H4C3 H4C6 H4C1 TRAF6 H4C14 H4C13 H4C16 DAXX
